Organism: Homo sapiens
Source: miEAA, miRTarBase mature

microRNAs (13):
hsa-let-7c-3p, hsa-miR-297, hsa-miR-4789-5p, hsa-miR-4517, hsa-miR-5011-5p, hsa-miR-5583-3p, hsa-miR-338-5p, hsa-miR-190a-3p, hsa-miR-567, hsa-miR-4704-5p, hsa-miR-3924, hsa-miR-1277-5p, hsa-miR-10b-5p

microRNA set: CSMD1
